Gene set: Neutrophil (id:464)
Species: Homo sapiens
Database: Enrichr library HuBMAP ASCT plus B augmented w RNAseq Coexpression
Set type: marker genes of a cell type
Resource: https://hubmapconsortium.github.io/ccf-asct-reporter/

Genes (99):
- IGSF6 (immunoglobulin superfamily member 6)
- LILRA6 (leukocyte immunoglobulin like receptor A6)
- CLEC4E (C-type lectin domain family 4 member E)
- NCF1B (neutrophil cytosolic factor 1B (pseudogene))
- FGL2 (fibrinogen like 2)
- FPR1 (formyl peptide receptor 1)
- CD300LB (CD300 molecule like family member b)
- HCAR3 (hydroxycarboxylic acid receptor 3)
- C5AR1 (complement C5a receptor 1)
- ADGRE3 (adhesion G protein-coupled receptor E3)
- AOAH (acyloxyacyl hydrolase)
- SIRPD (signal regulatory protein delta)
- CYBB (cytochrome b-245 beta chain)
- AIF1 (allograft inflammatory factor 1)
- LILRA2 (leukocyte immunoglobulin like receptor A2)
- CD300E (CD300e molecule)
- NCF1 (neutrophil cytosolic factor 1)
- FCER1G (Fc epsilon receptor Ig)
- APOBR (apolipoprotein B receptor)
- SIRPB2 (signal regulatory protein beta 2)
- TYROBP (transmembrane immune signaling adaptor TYROBP)
- ITGAM (integrin subunit alpha M)
- ADGRG3 (adhesion G protein-coupled receptor G3)
- S100A8 (S100 calcium binding protein A8)
- AQP9 (aquaporin 9)
- CLEC4D (C-type lectin domain family 4 member D)
- SIGLEC5 (sialic acid binding Ig like lectin 5)
- FGR (FGR proto-oncogene, Src family tyrosine kinase)
- LILRB2 (leukocyte immunoglobulin like receptor B2)
- CLEC7A (C-type lectin domain containing 7A)
- RGS18 (regulator of G protein signaling 18)
- MS4A6A (membrane spanning 4-domains A6A)
- FCGR1BP (Fc gamma receptor Ib, pseudogene)
- LILRB3 (leukocyte immunoglobulin like receptor B3)
- FPR2 (formyl peptide receptor 2)
- TLR2 (toll like receptor 2)
- PTAFR (platelet activating factor receptor)
- CTSS (cathepsin S)
- RNASE2 (ribonuclease A family member 2)
- MS4A14 (membrane spanning 4-domains A14)
- CD300C (CD300c molecule)
- FCGR2A (Fc gamma receptor IIa)
- FCN1 (ficolin 1)
- HCK (HCK proto-oncogene, Src family tyrosine kinase)
- FCGR3A (Fc gamma receptor IIIa)
- CCR1 (C-C motif chemokine receptor 1)
- NCF4 (neutrophil cytosolic factor 4)
- LRRC25 (leucine rich repeat containing 25)
- ITGAX (integrin subunit alpha X)
- CD14 (CD14 molecule)
- MPEG1 (macrophage expressed 1)
- CCR2 (C-C motif chemokine receptor 2)
- LILRA3 (leukocyte immunoglobulin like receptor A3)
- CD300LF (CD300 molecule like family member f)
- NCF2 (neutrophil cytosolic factor 2)
- LST1 (leukocyte specific transcript 1)
- CD300A (CD300a molecule)
- CEACAM4 (CEA cell adhesion molecule 4)
- NFAM1 (NFAT activating protein with ITAM motif 1)
- CLEC12A (C-type lectin domain family 12 member A)
- HK3 (hexokinase 3)
- RNASE6 (ribonuclease A family member 6)
- MNDA (myeloid cell nuclear differentiation antigen)
- VNN2 (vanin 2)
- CSF3R (colony stimulating factor 3 receptor)
- TREM1 (triggering receptor expressed on myeloid cells 1)
- MYO1F (myosin IF)
- S100A12 (S100 calcium binding protein A12)
- LILRA1 (leukocyte immunoglobulin like receptor A1)
- C1orf162 (chromosome 1 open reading frame 162)
- CYTH4 (cytohesin 4)
- FCGR1A (Fc gamma receptor Ia)
- MCEMP1 (mast cell expressed membrane protein 1)
- S100A9 (S100 calcium binding protein A9)
- LIPN (lipase family member N)
- LYZ (lysozyme)
- APOBEC3A (apolipoprotein B mRNA editing enzyme catalytic subunit 3A)
- OR52K3P (olfactory receptor family 52 subfamily K member 3 pseudogene)
- CEACAM3 (CEA cell adhesion molecule 3)
- CFP (complement factor properdin)
- NCF1C (neutrophil cytosolic factor 1C (pseudogene))
- P2RY13 (purinergic receptor P2Y13)
- CXCR2 (C-X-C motif chemokine receptor 2)
- CXCR2P1 (C-X-C motif chemokine receptor 2 pseudogene 1)
- SLC11A1 (solute carrier family 11 member 1)
- JAML (junction adhesion molecule like)
- GAPT (GRB2 binding adaptor protein, transmembrane)
- SIGLEC9 (sialic acid binding Ig like lectin 9)
- CR1 (complement C3b/C4b receptor 1 (Knops blood group))
- LILRA5 (leukocyte immunoglobulin like receptor A5)
- SIRPB1 (signal regulatory protein beta 1)
- TLR8 (toll like receptor 8)
- SPI1 (Spi-1 proto-oncogene)
- FCGR3B (Fc gamma receptor IIIb)
- PILRA (paired immunoglobin like type 2 receptor alpha)
- SIGLEC7 (sialic acid binding Ig like lectin 7)
- DPEP2 (dipeptidase 2)
- MEFV (MEFV innate immunity regulator, pyrin)
- CXCR1 (C-X-C motif chemokine receptor 1)
